Cell type: Bipotential stem cell, Tongue
Species: Mus musculus
Database: CellMarker 2.0
Papers: Fine-tuning of epithelial taste bud organoid to promote functional recapitulation of taste reactivity. Cellular and molecular life sciences : CMLS 2022 (PMID 35344108)
Tissue: Tongue
Condition: normal

Marker genes (1):
- Lgr5 (leucine rich repeat containing G protein coupled receptor 5): experiment (PMID 35344108)
